Set: TG(20:4(8Z,11Z,14Z,17Z)/24:0/20:5(5Z,8Z,11Z,14Z,17Z))
Species: Homo sapiens
Database: Harmonizome dataset HMDB Metabolites of Enzymes
Link: http://www.hmdb.ca/metabolites/HMDB55567
Set type: metabolite
Association: protein-metabolite associations by manual literature curation
Measurement: association by literature curation

Genes (34):
APOA1, APOA4, APOA5, APOB, APOC3, APOE, CD36, CEL, CES1, CETP, CPT1A, CPT1B, CPT2, DGAT1, DGAT2, LIPA, LIPC, LIPE, LIPF, LIPG, LPL, MGLL, MOGAT1, MOGAT2, MOGAT3,
MTTP, P4HB, PLB1, PNLIP, PNLIPRP1, PNLIPRP2, PNPLA3, PNPLA4, SLC27A1
